# extracellular matrix constituent conferring elasticity

Organism: Canis lupus familiaris
Source: Gene Ontology annotations
Aspect: molecular function
Evidence codes: IEA electronic annotation

A component of the extracellular matrix that enables the matrix to recoil after transient stretching.

Genes annotated directly (2):
- ELN (elastin): enables, IEA
- EMILIN1 (elastin microfibril interfacer 1): enables, IEA

Identifier: GO:0030023
Parent terms: is a extracellular matrix structural constituent; is a structural molecule activity conferring elasticity
